# GO0043968 histone h2a acetylation

Organism: Mus musculus
Source: miEAA, miRWalk GO mature

microRNAs (5):
- mmu-miR-340-5p
- mmu-miR-15a-5p
- mmu-miR-30e-5p
- mmu-miR-297a-5p
- mmu-miR-181a-5p
